Gene list: tirap
Organism: Homo sapiens
Source: Harmonizome dataset GeneRIF Biological Term Annotations
Set type: biological term
Association: gene-biological term associations from literature-supported statements describing functions of genes
Measurement: association by literature curation
toll-interleukin 1 receptor (TIR) domain containing adaptor protein. The innate immune system recognizes microbial pathogens through Toll-like receptors (TLRs), which identify pathogen-associated molecular patterns. Different TLRs recognize different pathogen-associated molecular patterns and all TLRs have a Toll-interleukin 1 receptor (TIR) domain, which is responsible for signal transduction. The protein encoded by this gene is a TIR adaptor protein involved in the TLR4 signaling pathway of the immune system. It activates NF-kappa-B, MAPK1, MAPK3 and JNK, which then results in cytokine secretion and the inflammatory response. Alternative splicing of this gene results in several transcript variants; however, not all variants have been fully described. [provided by RefSeq, Jul 2008] (NCBI Entrez Gene Database, 114609)

Genes (11):
- AGER (advanced glycosylation end-product specific receptor)
- MYD88 (MYD88 innate immune signal transduction adaptor)
- PIKFYVE (phosphoinositide kinase, FYVE-type zinc finger containing)
- RAC1 (Rac family small GTPase 1)
- TICAM2 (TIR domain containing adaptor molecule 2)
- TIRAP (TIR domain containing adaptor protein)
- TLR1 (toll like receptor 1)
- TLR2 (toll like receptor 2)
- TLR4 (toll like receptor 4)
- TLR5 (toll like receptor 5)
- TNFSF9 (TNF superfamily member 9)
